GO term: cyclic-nucleotide phosphodiesterase activity
Species: Sus scrofa
Database: Gene Ontology annotations
Description: Catalysis of the reaction: a nucleoside cyclic phosphate + H2O = a nucleoside phosphate.
Identifier: GO:0004112
Parent terms: is a phosphoric diester hydrolase activity
Child terms with annotated genes: 2',3'-cyclic-nucleotide 3'-phosphodiesterase activity (1); 3',5'-cyclic-nucleotide phosphodiesterase activity (23); 2',3'-cyclic-nucleotide 2'-phosphodiesterase activity (1)
Aspect: molecular function
Evidence codes: IBA biological aspect of ancestor

Genes annotated directly (2):
- MPPED1 (metallophosphoesterase domain containing 1): enables, IBA
- MPPED2 (metallophosphoesterase domain containing 2): enables, IBA

Further genes annotated to more specific terms (25):
ADPRM, CNP, PDE10A, PDE11A, PDE1A, PDE1B, PDE1C, PDE2A, PDE3A, PDE3B, PDE4A, PDE4B, PDE4C, PDE4D, PDE5A, PDE6A, PDE6B, PDE6C, PDE6G, PDE6H, PDE7A, PDE7B, PDE8A, PDE8B, PDE9A
